histone H1K26me1 reader activity
Gallus gallus, Gene Ontology annotations

A histone reader that recognizes a histone H1 monomethylated at lysine 26.

Identifier: GO:0160267
Parent terms: is a histone H1 reader activity
Aspect: molecular function
Evidence codes: IEA electronic annotation

Genes annotated directly (3):
- CBX1 (chromobox 1): enables, IEA
- CBX3 (chromobox 3): enables, IEA
- CBX5 (chromobox 5): enables, IEA
